Primary malignant lymphoma
Homo sapiens, Enrichr library Rare Diseases GeneRIF ARCHS4 Predictions

Set type: genes associated with a disease
Resource: https://www.ncbi.nlm.nih.gov/gene/about-generif

Genes (200):
MYO1F, ITGAX, SASH3, RELB, CSK, APBB1IP, ARHGEF1, NADK, TRAPPC10, PIK3R5, VASP, LCP1, VSIR, GAK, CD4, CHST11, APOBR, TRAPPC14, RASSF5, HLA-E, PARP10, DOCK8, PLEKHO2, ARAP1, MYO9B,
SLC15A3, DNM2, STXBP2, NCF2, TRIM25, ARHGAP4, ADCY7, LILRB2, ADAM8, KHNYN, MCL1, ISY1-RAB43, STAT5A, PTPN6, HLA-B, NLRC5, ADGRE5, RAPGEF1, HELZ2, GRK6, FGR, PILRA, MGAT1, LRCH4, NCKAP1L,
UNC93B1, NCF1C, TRAF1, RAB35, KDM2A, EFHD2, TYMP, WAS, IRF1, CORO1A, UNC13D, DENND1C, KLF13, EHD1, PPP6R1, TICAM1, PARVG, IKZF1, LCP2, RNF19B, HLA-A, PSD4, PTK2B, HCK, ZC3H12A,
PIK3CD, RHOG, ADGRE2, LGALS9, LAPTM5, GBP2, KIAA0040, SMAP2, MYO1G, GRK2, TAP1, STAT5B, TNIP1, DOK3, MPEG1, VAV1, CDC42SE1, IL17RA, ELF4, ATP2A3, ABCA7, ADAR, SEPTIN9, TNFAIP2, MAN2B1,
ARHGAP27, SIPA1, LYN, NBEAL2, OGFR, PLCB2, MOB3A, PREX1, SMCR8, WIPF1, LILRB3, XPO6, NOD2, CSF2RB, GMIP, RASAL3, SBNO2, TGFB1, RIN3, DCAF15, BCL3, ACTR2, ARHGAP30, TMEM127, SF1,
OSCAR, STAT6, PACS1, SPI1, ARRB2, CYTH1, CYTH4, PRKCD, TLR8, NCF1, LSP1, AKNA, SIGLEC9, MSN, AP5B1, EML3, NFKB2, ARHGEF2, ARHGAP45, PPM1M, ALOX5, TLR2, PRMT2IP, PIK3AP1, CTSS,
SUN2, CD53, SH3BP1, CYBA, TCIRG1, TMC6, DOCK2, AOAH, FBRS, TNFRSF14, LILRB1, NRROS, IL10RA, DENND4B, CCDC88B, NCF1B, KDM6B, LITAF, NFKB1, THEMIS2, MX2, IL4R, RUNX3, N4BP1, MAPKAPK2,
SHKBP1, FMNL1, STK40, TNFRSF1B, TLN1, PBX2, CRTC2, TEP1, ELL, IRF5, STX11, EVI2B, MAP3K3, GNAI2, ZDHHC18, EHBP1L1, TYK2, HCLS1, PPP1R18, RELT, TMC8, RPS6KA1, GPSM3, CMTR1, TFEB
